Set: Abnormality of the metacarpal bones
Species: Homo sapiens
Database: Enrichr library DisGeNET
Set type: genes associated with a disease
Resource: https://www.disgenet.org

Genes (34):
ABCC9, APC, ARHGAP31, CDKL5, CLCN7, DHCR7, DLL4, DOCK6, EOGT, ESCO2, FGFR3, FLNA, FLNB, FOXG1, GABBR2, INPP5K, LMBR1, LRP4, MECP2, NOTCH1, NTNG1, PTDSS1, RBPJ, RECQL4, RNU4ATAC,
RUNX2, SH3PXD2B, SIL1, SLC25A24, SLC26A2, SMARCA2, SMOC1, STXBP1, TBX5
